Organism: Rattus norvegicus
Source: Rat Genome Database disease ontology annotations
Evidence codes: IDA direct assay; IEP expression pattern; ISO sequence orthology

Genes annotated directly (51):
- Lta (lymphotoxin alpha): ISO PMID:17065682 | susceptibility, ISO PMID:17065682
- Selplg (selectin P ligand): ISO PMID:22307784
- Hspg2 (heparan sulfate proteoglycan 2): ISO PMID:16620836
- Cd163 (CD163 molecule): ISO from CTD PMID:17095719
- Pgf (placental growth factor): severity, ISO PMID:17157858
- Ltb4r (leukotriene B4 receptor): IDA PMID:16293697
- Lum (lumican): ISO PMID:15970583
- Srebf2 (sterol regulatory element binding transcription factor 2): ISO PMID:12801623
- Ager (advanced glycosylation end product-specific receptor): IEP PMID:21813211; ISO PMID:21906738
- Sod2 (superoxide dismutase 2): ISO PMID:12732398
- Pparg (peroxisome proliferator-activated receptor gamma): ISO PMID:15284449
- Il10 (interleukin 10): ISO PMID:16801669
- Mmp1 (matrix metallopeptidase 1): severity, ISO PMID:15073384
- Mmp2 (matrix metallopeptidase 2): ISO PMID:16339461
- Ucp2 (uncoupling protein 2): ISO PMID:15604415
- Uts2 (urotensin 2): ISO PMID:18338983
- Ptgds (prostaglandin D2 synthase): susceptibility, ISO PMID:15325247
- Prl (prolactin): susceptibility, ISO PMID:17626900
- Gnb3 (G protein subunit beta 3): ISO PMID:12624279
- Faslg (Fas ligand): ISO from CTD PMID:15063428
- Apoe (apolipoprotein E): ISO from GAD PMID:15118671; ISO from CTD PMID:18022660
- Ctss (cathepsin S): ISO PMID:9691094
- Vwf (von Willebrand factor): ISO PMID:20439183
- Nampt (nicotinamide phosphoribosyltransferase): ISO PMID:17283255
- Ace (angiotensin I converting enzyme): ISO from GAD PMID:15118671
- Agtr1a (angiotensin II receptor, type 1a): susceptibility, ISO PMID:16519598
- Mmp9 (matrix metallopeptidase 9): ISO PMID:16339461
- Igf1 (insulin-like growth factor 1): ISO PMID:16181175
- Agt (angiotensinogen): ISO from CTD PMID:12911327 | susceptibility, ISO PMID:17220293
- Tnfrsf11b (TNF receptor superfamily member 11B): ISO PMID:15117849 | disease progression, ISO PMID:15117849
- B2m (beta-2 microglobulin): disease progression, ISO PMID:21546482
- Hmox1 (heme oxygenase 1): ISO from CTD PMID:17095719
- Tgfb1 (transforming growth factor, beta 1): ISO PMID:17119348
- Vcam1 (vascular cell adhesion molecule 1): ISO PMID:19717975
- Mmp8 (matrix metallopeptidase 8): ISO PMID:16339461
- Podxl (podocalyxin-like): ISO from CTD PMID:22016802
- Hgf (hepatocyte growth factor): ISO PMID:16759302
- Xdh (xanthine dehydrogenase): ISO PMID:18712049
- Ccl2 (C-C motif chemokine ligand 2): ISO from CTD PMID:18022660
- Fgb (fibrinogen beta chain): ISO PMID:9514419
- Plau (plasminogen activator, urokinase): ISO from CTD PMID:10512912
- Hspd1 (heat shock protein family D (Hsp60) member 1): ISO PMID:16579988
- Cd40lg (CD40 ligand): ISO PMID:16752185 | disease progression, ISO PMID:15817881
- Pappa (pappalysin 1): ISO PMID:12524241
- Tp53 (tumor protein p53): ISO from CTD PMID:16973168
- Gstp1 (glutathione S-transferase pi 1): ISO from CTD PMID:16973168 | susceptibility, ISO PMID:16973168
- Pla2g7 (phospholipase A2 group VII): severity, ISO PMID:22499993
- Cd63 (Cd63 molecule): disease progression, ISO PMID:15817881
- Cd14 (CD14 molecule): ISO PMID:16873708 | susceptibility, ISO PMID:15640605
- Tlr4 (toll-like receptor 4): ISO PMID:15258789
- Mras (muscle RAS oncogene homolog): ISO from CTD PMID:19198612

Shown not to apply (1):
- Hfe (homeostatic iron regulator): no association, ISO PMID:16886838

Further genes annotated to more specific terms (111):
Ppargc1a Notch1 Plekho2 Pdgfd Acta2 Myc Hrg Mmp14 Ptpn1 Spp1 Fto Smad3 Procr Cnp Slit2 Ptpn11 F2 Parp1 Il4 Rangap1 Rbp4 Mir126b Tlr2 Sp1 Il1rn
Mthfr Igf1r Mmp3 Serpinf1 Scgb1a1 Gp1bb Thbd F3 Spon2 Klkb1 Phactr1 Kmt2d Nos3 Foxo3 Gp6 Alox12 Tgfb3 Timp2 H19 Tgfbr2 Itgav Acvr1 Pcsk5 Ptgis Carmn
Plat Itln1 Notch3 Robo1 Csf3 Sirt1 Gpx1 Mfn2 Tagln Hspa1b Hey1 Klf4 Map3k5 Ifnb1 Glul Pcna Gc Icam1 Cbl Serpine1 Csf1r Gpx3 Notch2 Itgb3 Fabp2
Hey2 Pkhd1 Postn Dab2ip Hspa1a Mir223 Heyl Hp Cxcl9 Gucy1a1 Jag1 Nr1h3 RT1-CE16 Rnf213 Serpind1 Pkd2 Cflar Stxbp2 Il18 Myh9 Tfpi2 Ccna2 Fgf21 Clec11a Nono
Tgfbr1 Eng Ccn2 Ccn1 Itga2b Agxt2 Dusp1 Mt2 Mir145 Hdac4 Ano1

Disease: carotid artery disease
Pathological conditions involving the CAROTID ARTERIES, including the common, internal, and external carotid arteries. ATHEROSCLEROSIS and TRAUMA are relatively frequent causes of carotid artery pathology.
Identifier: DOID:3407
Synonyms: Carotid Arterial Disease; Carotid Arterial Diseases; carotid artery diseases; Carotid Artery Disorder; Carotid Artery Disorders; Carotid Atherosclerotic Disease
Parent terms: is a artery disease; is a cerebrovascular disease
Child terms with annotated genes: carotid stenosis (45); Moyamoya disease (11); carotid artery thrombosis (10); carotid artery occlusion (1); Carotid Artery Injuries (72)
